Organism: Drosophila melanogaster
Source: Alliance of Genome Resources curated wild-type expression

Genes expressed here (1):
- ple (pale): (adult stage, in situ reporter) PMID:23022067

Structure: mFB neuron of the dopaminergic PPM3 cluster
Adult dopaminergic PPM3 neuron whose main projection innervates fan-shaped body layer 4, with a large-field arborization pattern (Liu et al., 2012; Hulse et al., 2021).
Identifier: FBbt:00110325
Parent terms: is a adult fan-shaped body layer 4 tangential neuron; is a primary interneuron; is a dopaminergic PPM3 neuron
